Organism: Homo sapiens
Source: miEAA, GO Annotations indirect mature

microRNAs (59):
hsa-miR-1185-2-3p hsa-miR-122b-5p hsa-miR-124-3p hsa-miR-1245a hsa-miR-1287-5p hsa-miR-142-5p hsa-miR-146a-5p hsa-miR-15a-5p hsa-miR-15b-5p hsa-miR-16-5p hsa-miR-181b-5p hsa-miR-192-5p hsa-miR-195-5p hsa-miR-215-5p hsa-miR-217-5p hsa-miR-218-2-3p hsa-miR-218-5p hsa-miR-219a-5p hsa-miR-25-3p hsa-miR-299-5p hsa-miR-29a-3p hsa-miR-3135b hsa-miR-3140-3p hsa-miR-3163 hsa-miR-330-3p
hsa-miR-3606-5p hsa-miR-3692-3p hsa-miR-377-3p hsa-miR-423-3p hsa-miR-424-5p hsa-miR-4327 hsa-miR-4445-5p hsa-miR-4719 hsa-miR-4782-3p hsa-miR-497-5p hsa-miR-508-3p hsa-miR-520d-5p hsa-miR-524-5p hsa-miR-548aa hsa-miR-548ap-3p hsa-miR-548as-3p hsa-miR-548at-3p hsa-miR-548at-5p hsa-miR-548ay-3p hsa-miR-548t-3p hsa-miR-5590-3p hsa-miR-561-3p hsa-miR-577 hsa-miR-636 hsa-miR-6766-3p
hsa-miR-6792-5p hsa-miR-6835-3p hsa-miR-6838-5p hsa-miR-6885-3p hsa-miR-8062 hsa-miR-8079 hsa-miR-876-3p hsa-miR-921 hsa-miR-922

microRNA set: LRR domain binding (GO:0030275)
